Organism: Homo sapiens
Source: Gene Ontology annotations
Aspect: biological process
Evidence codes: IDA direct assay; IEA electronic annotation; ISS sequence or structural similarity

Genes annotated directly (1):
- TGM2 (transglutaminase 2): involved in, IDA PMID:7935379; IEA

Complexes and other annotated entities (1):
- hsa-miR-155-5p: acts upstream of, ISS (happens during response to nutrient; happens during response to cholesterol; occurs in bone marrow macrophage; occurs in aorta)

Further genes annotated to more specific terms (9):
CCL2, TREM2, C3, C4B, C4A, HMGB1, C2, CD300LF, ABCA7

GO term: regulation of apoptotic cell clearance
Any process that modulates the frequency, rate or extent of apoptotic cell clearance.
Identifier: GO:2000425
Synonyms: regulation of apoptotic cell removal; regulation of efferocytosis; regulation of programmed cell clearance
Parent terms: is a regulation of phagocytosis
Regulates: regulates apoptotic cell clearance
Child terms with annotated genes: negative regulation of apoptotic cell clearance (2); positive regulation of apoptotic cell clearance (8)
